Organism: Homo sapiens
Source: CellMarker 2.0
Tissue: Brain
Condition: Medulloblastoma

Marker genes (1):
- CD1lb: experiment (PMID 31983537)

Cell type: Myeloid cell, Brain, Medulloblastoma
Cell Ontology: CL:0000763
Papers: Astrocytic trans-Differentiation Completes a Multicellular Paracrine Feedback Loop Required for Medulloblastoma Tumor Growth. Cell 2020 (PMID 31983537)
